main body follicle cell
Drosophila melanogaster, FlyBase phenotype annotations (phenotypic class, or the anatomical structure affected)

Follicle cell that overlies the oocyte (Wu et al., 2008). Along with the posterior terminal follicle cells they form a columnar epithelium from stage 10, which deposits eggshell components (Wu et al., 2008). These cells are connected to one another by ring canals (Airoldi et al., 2011).

Identifier: FBbt:00005402
Synonyms: central main body follicle cell; MBFC; oocyte associated follicle cell
Parent terms: is a follicle cell; part of oocyte associated follicular epithelium

Genes whose perturbation gives this phenotype (8):
- bun (bunched): bun<unspecified> (somatic clone) PMID:16223477
- Su(var)3-3 (Suppressor of variegation 3-3): Su(var)3-3<ΔN> (decreased number) PMID:36044841
- beta-Spec (beta Spectrin): β-Spec<FY18> (cell autonomous, somatic clone) PMID:25589787
- RpS5b (Ribosomal protein S5b): RpS5b<G5346> (germline clone, increased number) PMID:31551467; RpS5b<G5346> (increased number) PMID:31551467
- CG7483 (uncharacterized protein): CG7483<19> (germline clone) PMID:14973490
- 18w (18 wheeler): 18w<Δ21> (somatic clone) PMID:16607637; 18w<Δ76> (somatic clone) PMID:16607637; 18w<Δ72> (somatic clone) PMID:16607637
- Ras85D (Ras oncogene at 85D): Ras85D<ΔC40B> (cell autonomous, somatic clone) PMID:16908845
- N (Notch): N<l1N-ts1> (heat sensitive) PMID:16223477
